methylenetetrahydrofolate dehydrogenase (NADP+) activity
Homo sapiens, Gene Ontology annotations

Catalysis of the reaction: (6R)-5,10-methylene-5,6,7,8-tetrahydrofolate + NADP+ = (6R)-5,10-methenyltetrahydrofolate + NADPH.

Identifier: GO:0004488
Parent terms: is a oxidoreductase activity, acting on the CH-NH group of donors, NAD or NADP as acceptor
Aspect: molecular function
Evidence codes: IBA biological aspect of ancestor; IDA direct assay; IEA electronic annotation; IMP mutant phenotype; ISS sequence or structural similarity

Genes annotated directly (4):
- MTHFD1L (methylenetetrahydrofolate dehydrogenase (NADP+ dependent) 1 like): enables, IEA
- MTHFD2L (methylenetetrahydrofolate dehydrogenase (NADP+ dependent) 2 like): enables, IEA; ISS; IBA
- MTHFD1 (methylenetetrahydrofolate dehydrogenase, cyclohydrolase and formyltetrahydrofolate synthetase 1): enables, IDA PMID:10828945; IDA PMID:18767138; IDA PMID:1881876; IEA; 1 more
- MTHFD2 (methylenetetrahydrofolate dehydrogenase (NADP+ dependent) 2, methenyltetrahydrofolate cyclohydrolase): enables, IMP PMID:16100107; IDA PMID:8218174; IEA; IBA
